# Hnrnpl (heterogeneous nuclear ribonucleoprotein L)

Organism: Mus musculus
Source: ChIP-Atlas target genes
Method: ChIP-seq peaks within 1 kb of the transcription start site, averaged over public experiments; at most 1,000 genes are listed

Genes ranked by mean peak score (11):
Oasl1 Asmt Scn8a Crebzf Clcn4 Vmn2r4 Trp53 Gck Srsf3 Trib3 Tnfrsf10b
